posttranscriptional regulation of gene expression (GO:0010608)
Caenorhabditis elegans, WormEnrichr library GO Biological Process 2018

Set type: genes annotated to a Gene Ontology biological process

Genes (11):
abcf-3 cdk-2 cpb-1 cye-1 fbf-1 fog-1 gcn-1 gex-2 let-363 puf-12 puf-8
